# vwf

Organism: Homo sapiens
Source: Harmonizome dataset GeneRIF Biological Term Annotations
Set type: biological term
Association: gene-biological term associations from literature-supported statements describing functions of genes
Measurement: association by literature curation

Is a quantification of von Willebrand factor (vWF) is a blood glycoprotein involved in hemostasis. It is deficient or defective in von Willebrand disease and is involved in a large number of other diseases, including thrombotic thrombocytopenic purpura, Heyde's syndrome, and possibly hemolytic-uremic syndrome.[1] Increased plasma levels in a large number of cardiovascular, neoplastic, and connective tissue diseases are presumed to arise from adverse changes to the endothelium, and may contribute to an increased risk of thrombosis. (Experimental Factor Ontology, EFO_0004629)

Genes (77):
- F5 (coagulation factor V)
- S100A10 (S100 calcium binding protein A10)
- ADAMTS5 (ADAM metallopeptidase with thrombospondin type 1 motif 5)
- PECAM1 (platelet and endothelial cell adhesion molecule 1)
- VWF (von Willebrand factor)
- AQP2 (aquaporin 2)
- DRD3 (dopamine receptor D3)
- ANXA2 (annexin A2)
- P2RY12 (purinergic receptor P2Y12)
- GP6 (glycoprotein VI platelet)
- LGALS1 (galectin 1)
- GP5 (glycoprotein V platelet)
- SH3GL2 (SH3 domain containing GRB2 like 2, endophilin A1)
- PRKACG (protein kinase cAMP-activated catalytic subunit gamma)
- APOH (apolipoprotein H)
- VWA1 (von Willebrand factor A domain containing 1)
- LGALS3 (galectin 3)
- DRD4 (dopamine receptor D4)
- PTK2B (protein tyrosine kinase 2 beta)
- NOS3 (nitric oxide synthase 3)
- MCAM (melanoma cell adhesion molecule)
- CFH (complement factor H)
- STX2 (syntaxin 2)
- EDN1 (endothelin 1)
- GP9 (glycoprotein IX platelet)
- P2RY1 (purinergic receptor P2Y1)
- ACE (angiotensin I converting enzyme)
- DRD2 (dopamine receptor D2)
- ABO (ABO, alpha 1-3-N-acetylgalactosaminyltransferase and alpha 1-3-galactosyltransferase)
- GP1BA (glycoprotein Ib platelet subunit alpha)
- ADAM28 (ADAM metallopeptidase domain 28)
- GZMM (granzyme M)
- ITGAV (integrin subunit alpha V)
- ITGB3 (integrin subunit beta 3)
- ITGA2 (integrin subunit alpha 2)
- VWA2 (von Willebrand factor A domain containing 2)
- ITGA2B (integrin subunit alpha 2b)
- RAB27A (RAB27A, member RAS oncogene family)
- AVPR2 (arginine vasopressin receptor 2)
- PTK2 (protein tyrosine kinase 2)
- COL3A1 (collagen type III alpha 1 chain)
- COL1A1 (collagen type I alpha 1 chain)
- STXBP5 (syntaxin binding protein 5)
- UTS2 (urotensin 2)
- GP1BB (glycoprotein Ib platelet subunit beta)
- FGA (fibrinogen alpha chain)
- ITGB1 (integrin subunit beta 1)
- PROCR (protein C receptor)
- MYRIP (myosin VIIA and Rab interacting protein)
- SVEP1 (sushi, von Willebrand factor type A, EGF and pentraxin domain containing 1)
- YY1 (YY1 transcription factor)
- CXCL8 (C-X-C motif chemokine ligand 8)
- MAPK8 (mitogen-activated protein kinase 8)
- TNFRSF1B (TNF receptor superfamily member 1B)
- HIF1A (hypoxia inducible factor 1 subunit alpha)
- ICAM1 (intercellular adhesion molecule 1)
- THBS1 (thrombospondin 1)
- SELP (selectin P)
- LAMB1 (laminin subunit beta 1)
- SELE (selectin E)
- TNFRSF11B (TNF receptor superfamily member 11b)
- CDH5 (cadherin 5)
- TNNT1 (troponin T1, slow skeletal type)
- THBD (thrombomodulin)
- HTATIP2 (HIV-1 Tat interactive protein 2)
- VIM (vimentin)
- PLA2G2A (phospholipase A2 group IIA)
- ANO2 (anoctamin 2)
- MYO5A (myosin VA)
- PLD1 (phospholipase D1)
- ADAMTS1 (ADAM metallopeptidase with thrombospondin type 1 motif 1)
- CD36 (CD36 molecule (CD36 blood group))
- F8 (coagulation factor VIII)
- PLCG1 (phospholipase C gamma 1)
- VCAM1 (vascular cell adhesion molecule 1)
- ADAMTS13 (ADAM metallopeptidase with thrombospondin type 1 motif 13)
- PLAT (plasminogen activator, tissue type)
